Relations of Homo sapiens POU5F2 in curated interaction databases, through Pathway Commons

POU5F2 interacts with KRTAP6-2 (IntAct/BioGRID) [PMID 32296183].